Organism: Homo sapiens
Source: Probes & Drugs

Targets (5):
- CNR2 (cannabinoid receptor 2): cellular pActivity 7.48
- CYP2C19 (cytochrome P450 family 2 subfamily C member 19): biochemical pActivity 4.85
- CYP2C9 (cytochrome P450 family 2 subfamily C member 9): biochemical pActivity 4.89
- CYP2D6 (cytochrome P450 family 2 subfamily D member 6 (gene/pseudogene)): biochemical pActivity 4.57
- CYP3A4 (cytochrome P450 family 3 subfamily A member 4): biochemical pActivity 4.42

Compound: GW842166X
